LARS2
Homo sapiens, Enrichr library BioPlex 2017

Set type: proteins that physically interact with the named protein or belong to its complex
Resource: http://bioplex.hms.harvard.edu/

Genes (16):
ACAA2 ACSM5 ATP5F1D BCKDHB BPNT1 BSG DUSP22 GLMP LIG3 MRPL21 NDUFS7 NIT1 SDHB SUCLG1 TGOLN2 YBEY
